Disease: tibial muscular dystrophy
Species: Mus musculus
Database: Alliance of Genome Resources disease annotations
Description: A distal myopathy that is characterized by autosomal dominant inheritance of late-onset muscular dystrophy beginning in the anterior compartment of the legs that has material basis in heterozygous mutation in the gene encoding the giant skeletal muscle protein titin (TTN) on chromosome 2q31.
Identifier: DOID:0111078
Synonyms: distal titinopathy; Finnish Markesbery muscular dystrophy; Finnish tibial muscular dystrophy; tardive tibial muscular dystrophy; tibial muscular dystrophies; TMD
Parent terms: is a autosomal dominant disease; is a distal myopathy
Evidence codes: IEA electronic annotation; TAS traceable author statement

Associated genes (1):
- Ttn (titin): implicated, TAS (Ttn<tm1.1Isrd>) PMID:20855473 | implicated via orthology, IEA based on TTN (Hsa)
